Set: KDM1A (part 1 of 3)
Species: Homo sapiens
Database: Harmonizome dataset ENCODE Transcription Factor Targets
Description: lysine (K)-specific demethylase 1A. This gene encodes a nuclear protein containing a SWIRM domain, a FAD-binding motif, and an amine oxidase domain. This protein is a component of several histone deacetylase complexes, though it silences genes by functioning as a histone demethylase. Alternative splicing results in multiple transcript variants. [provided by RefSeq, Apr 2009] (NCBI Entrez Gene Database, 23028)
Link: http://www.ncbi.nlm.nih.gov/gene/23028
Set type: transcription factor
Association: target gene-transcription factor associations by binding of transcription factor near transcription start site of gene
Measurement: transcription factor DNA-binding by ChIP-seq

Genes (7519):
EIF4E, ELL, ATP1A1-AS1, PMVK, BLVRB, SLC35E4, KLF15, SNHG7, EPAS1, MORN2, POLR3K, TMEM229B, SFSWAP, MAN1A2, NABP1, TM4SF19-DYNLT2B, MIR1469, TRNAU1AP, BCL10, MGAT5B, CTSD, TOR4A, SAPCD2, INPP5J, HAX1,
THSD1P1, SPRY3, PYGO2, NXPE3, ADAM19, RASSF3, NR2F6, CRLF3, ARFGEF2, LYRM2, IRAG2, NOP14-AS1, RALA, CXXC1P1, GIT2, PAQR8, MPV17, ZFYVE16, PNMA8A, YEATS4, SLF2, MROH7-TTC4, SIX5, RABEP1, MAPKAPK2,
CCDC167, MRPS15, RTBDN, NECAP1, ATOSA, ZNF581, RAB8A, MIR3936HG, DIPK1B, RASA3, FZD8, TIGD2, CHEK2, UBE2B, MMP17, DNAJC30, PIAS3, FSBP, TRMO, RBPJ, METRN, GUK1, RNF138, TMEM161A, FXN,
DGCR5, NQO2, TUT4, SPECC1L, VPS37A, UQCRFS1, TBXAS1, NIPSNAP3A, AQP3, CDKAL1, MAPK1IP1L, CLDN5, RCC2, HSDL2, CENPS-CORT, C1GALT1, LITAF, CERS5, MIR103B2, DNAJC22, TM2D1, KLHL5, PACC1, RHOG, DNMT3B,
TMEM9, SLC39A14, SLC35B3, URB1-DT, TRIM6, TNFAIP3, GATAD2B, SSRP1, SNAPC3, EVI5, CERS6, CFAP68, MAN1B1, SHROOM1, RNFT2, PGK1, MRPL36, APH1A, CRADD, SMAD5-AS1, LEF1, KLHL2, FAHD1, MSRA, CKLF,
DDX27, LOC148696, SDR39U1, SERINC5, MYL12B, DENND5B, CARD8-AS1, DCAF5, CITED1, INO80, CDKL1, COLGALT1, ULK3, CTDSPL, MAP1LC3B2, MIR4276, FOXG1, ELOC, EID3, VHL, ZKSCAN3, SNX2, ARHGAP9, PEAR1, HOMER1,
SLC25A24, SPAG5-AS1, C15orf61, EIF3F, FRG1BP, PHLDA1, NMRK1, TMEM201, SPAST, MSH2, NAP1L4, GGA3, SLC29A2, FDPS, GCLM, CELA2B, NFU1, HOXC9, NT5C3A, RHOT1, DNAJC28, NAF1, MIR22, ORMDL2, TRIM69,
SLC4A1, TIMM22, PCSK9, MPPE1, ANAPC7, CARD19, SF3B6, PLEKHF1, EIF3I, POC1B-GALNT4, MYL12A, CYREN, VIM, SANBR, SLC38A6, RAB9A, ABCB8, ERP44, EPHX2, POLR3D, PPP1R12B, MATK, CASS4, DNALI1, IPO13,
MIS18A, GLRX2, MGA, LRRC8C-DT, BZW2, CALM3, MRPS34, RAC1, SNORD4B, IPO11, ERBIN, PEX10, PRKAB1, ROCK1, CPNE5, LARP7, JMJD7, JUNB, MYO18B, CIITA, FOXD2, RBM27, CEP164, CEBPD, SLC30A2,
VPS29, TTC31, UFSP1, C15orf40, KDM4A, MTMR11, ABT1, STXBP2, ZKSCAN2, ZNF624, NUDT18, SAP130, PYCARD, TNFRSF14, FEM1B, HIGD2B, SCG5, CFAP263, FTH1, TPST2, HTRA2, CPEB2, CLPP, TERC, ACAT2,
TIPIN, MCRS1, SIGLEC6, IBA57, LOC731424, TMEM135, IFITM5, CS, C18orf54, SAR1B, ATF2, MYPOP, ADIPOR1, CCDC63, WSCD2, CYP46A1, TOB2P1, ULK4, F8, SCAND2P, SLMAP, POLL, ODAD3, NEK5, DIPK1A,
ANKRD13A, TMED7, BMP6, TMEM72-AS1, RPP38, PNPLA4, FIS1, DPH3, RUSC1-AS1, CCDC163, TET1, NANS, CSAD, NEDD4, NAPEPLD, TBL1XR1, CHKB, GYPE, LINC01011, BMPR1A, ECE1, NFKBIE, STX18, ECE2, HARS2,
SNORD79, ANKRD12, ADO, TTC21A, CAMKK1, FADS1, STAM, DNAAF9, FST, MIR4710, ITPR1, NME1-NME2, BCAP29, MIR181A2HG, TNIK, NDUFA8, CNPY2, CDC27, CCDC80, ANKS1A, HEATR5A, MATR3, PHPT1, ABHD14A, BDP1,
ATF7IP2, ZSCAN31, MND1, ECD, NPHP1, TCEANC2, MAP3K8, PEMT, KLHL24, KDM7A, AKIRIN2, TULP3, CRTAP, KPNB1, ZNF425, PCLAF, PLEKHH3, CASK, EFL1, MIA3, LNX2, PANX2, RPL28, CFAP119, MIR4647,
RBFA, NOLC1, RASGRP3, GFUS, TMPRSS3, ERCC8, TNFRSF1B, TMSB4X, B3GNT8, PGPEP1, MEIG1, GRWD1, UCA1, RAF1, LOC100287042, TPMT, OR11H6, SIRT3, VAMP3, ACP4, FKBP14, MIER1, CRYBG1, FANCA, TNFSF10,
MTREX, FBXW2, BTN2A3P, DAZAP2, CEP290, SELENOF, SLC30A1, ARL2-SNX15, PRKAR1A, MAT2A, RAB4B, FLVCR1, CD82, ARRB1, FTX, CDIP1, RTF1, MAPRE3, SLC43A2, TFAP4, CXCL2, SLC38A8, PHIP, ATF6, PPP1R14A,
DES, ZMYM5, PLD3, HMG20B, ARGFXP2, H2AX, TRIM24, NSD3, TENT2, WDR55, B3GNT3, ASAP2, TRPM6, CSTF3, CDC42BPB, OR52B6, CBLN3, PRKAR1B, MAFG, B4GALT2, UTS2B, ATG16L2, BLTP3B, TMEM248, PDCD11,
LINC02908, ATP6V0C, ZDHHC13, NUP62CL, SERPINB9, STEAP3, RHBDD2, GP1BB, PPM1D, RAB19, RALBP1, EEF1AKMT2, EZH2, SYNCRIP, TRAF3IP2, SLC26A6, SMAD2, CAVIN2, CRYAB, LINC00471, SLBP, ZNF684, TM9SF2, PTPN11, AK2,
SNORD18B, FASTKD5, PUSL1, CCDC191, TFF1, PCED1B, ARPC2, MRM1, SORT1, DPF2, RTN3, PPIL4, MIR3190, PHF6, BTG1, LOC730101, SEC24B-AS1, RUFY2, H2BC5, ASPM, CPNE9, KLHDC10, MIR195, TAMM41, RNF10,
SNX8, SH3GL3, MFSD12, TTK, HADHA, GGCT, UBFD1, RNF11, GNL2, FNBP1L, XPO6, NAA25, ST3GAL1, HNRNPH2, SPPL3, MRPL52, NXT2, PIGV, SPTA1, NLN, LRRC8C, BBC3, PBK, CIDECP1, MRPS18A,
WDR89, SLC25A19, ECM1, ETNK1, CDA, FPR3, MICALL2, MCF2L2, STK39, SH2B3, GINM1, ATP6AP2, ALDH1B1, SSC5D, ZBTB24, MAP4K3, ANKS4B, PSMD12, GFI1, RPS27A, BATF3, MIR4659A, RNF125, ACTR10, TSEN54,
EID2B, ZNF205, ITGAV, IFI30, PELI3, TTC41P, NBPF1, YME1L1, POLR2M, HSPE1-MOB4, PCK2, GTF3C5, HPS5, AARS2, INSM2, CHCHD10, ARL11, ZIC2, SFT2D2, TIGD3, PAFAH1B2, SURF2, PEF1, ACTR3C, GUSBP5,
LOC100287036, LOC100506804, RHOD, VEGFA, MARCHF8, ESCO1, INSIG1, MIR4678, NCOA4, SMARCD2, LOC100630918, UQCC5, SLC12A4, ISG20, DNLZ, RRM1, UROD, NHERF2, TSSK6, RBCK1, PSME1, OXSR1, CEMP1, PIM3, MSMP,
ROGDI, WNT3, ZNF672, SLC35B1, PRRC2C, LINC02870, NUDT1, ADAMTS10, LOC100506207, LCA5, GSK3B, SUPT4H1, SEC24A, MPZL1, UBR3, BAGE2, TMEM126A, SLC8B1, C5orf34, HNMT, KCTD7, ABCE1, COX11, COX6A1, TET2,
UCHL3, PRKRIP1, TMEM131L, LOC100289361, SLC25A39, LNP1, DEPDC7, GBGT1, NUF2, ANKRD46, UBC, LYSMD1, C20orf203, SAMHD1, NECTIN2, AKAP8, UBLCP1, SMAD7, RMI1, MIR1307, PRG3, OGDH, ZNF514, KPTN, TXNDC12,
USP15, KLHL12, CLOCK, QSER1, THAP11, SNX14, DGAT1, PPID, GALNT16, ZCCHC2, ITPR2, TENT5B, LMBR1, NUDT2, MRE11, AIG1, TAF4B, PALS1, RALGPS1, PSMA2, KDM6B, SIL1, RDX, ZCRB1, SUV39H1,
MED8, HIBCH, SYN1, MATCAP1, WDR27, RIOK3, DCK, GXYLT1, THNSL1, ARAP3, LIMK2, PORCN, RTL8C, CCDC25, OTUB2, ADAM15, LDHB, INVS, BTBD19, HOMEZ, RBKS, MAD2L1, BBS7, FBXO27, PKHD1L1,
EPCIP-AS1, MINDY2, DCAF13, CD84, TCF3, CDC50A, MRNIP, DENND3, DAP, MCMBP, ACOT7, FAU, LRRC61, TOX4, UBE2M, CLSTN1, TLX1NB, SOX4, ZNF367, TXN, NUDT5, ZBTB2, MIR1227, PIP4P1, FANCE,
RASSF4, PPM1K, CKAP2L, TMEM267, ARL15, MAP4K4, SLC7A1, RHOV, TPGS2, ATP11B, AGO2, PSME2, VCPIP1, PRNP, CDK7, SPN, DRG2, TUBA4A, BIRC3, BOP1, PLVAP, LUC7L3, TMEM67, CYFIP1, LYRM1,
KIAA0825, SLC2A2, PDCD2L, BAG4, ARMH1, WTAP, TMEM87B, ZNF19, CDC25B, TMEM243, MIR5047, CSPG4, ATP5PF, MUC1, RAP1GAP, RAD51B, DGKD, MIOS, NHLRC2, DDX55, TNKS2, TMPPE, ENTPD7, ZCCHC9, ATG2B,
CPLANE2, ENOPH1, UVSSA, SLC25A40, MAPK8, DHRSX, CCDC82, CTC1, SNORD76, TMCC2, COPB2, IFT140, BTD, CHRDL1, HACD3, NUP155, CSNK2A1, SCARB2, TTF2, EP300, ARFIP1, PLAAT4, RFX5, DGKH, OTUD5,
LINC00410, UNC119B, DPP8, SIN3B, ARPIN, AMZ2P1, H4C13, USP10, SNHG15, MYNN, TGFB1, DDX1, SCYL1, H4C3, SLC27A2, RAB33B, CYP51A1, FKTN, MEF2B, DR1, WNK4, GET1, CTBP1, GSE1, ATXN1,
GLS, DUSP12, ZNF35, BRPF1, RABGGTA, FAM53C, STAT5A, NSMCE1, POU4F3, MRPS24, CYP2S1, MRPL39, YRDC, KLHL7, LYPLA1, GALC, BYSL, EPM2A, KDM4B, MBD4, MFHAS1, EDN1, NIP7, CALM1, TTC28,
TSC22D2, KCNJ18, MAST3, CLPB, DHFR, CTF1, NDUFA13, ACOT8, OARD1, TRAM2, CERS1, NT5DC1, DBF4, PGGT1B, MSRB1, GPSM1, PTPDC1, IRF3, PNRC2, LRCH1, TPRN, RELCH, DLL4, ODF2, ALAS2,
PTGR2, BLZF1, MACC1, CBFA2T3, RPS6KB1, MIR7-2, CIB2, TDRKH, KLHL42, ACADM, ZBED8L, PITHD1, CDK5RAP2, ADSS2, TNFSF9, PHF20, PTCD2, PHF11, CRYZL1, PQBP1, PTK2B, SORD, YJU2, QPRT, HDHD3,
RHBDD3, NGRN, HELLS, IFIT3, LINC00239, CRCP, ARF1, SMYD3, PACSIN3, GNRHR2, MIR26B, KIF16B, LGALS8-AS1, ARL13B, RNPC3, ARHGAP22, CCNB2, AK7, AP3M1, ADAM17, TMEM140, GPATCH8, MIF, TRAPPC13, SPRY4,
ANAPC15, TEN1, HIPK1, RPS15, ST20, CECR2, GAB1, DENND6A, SYT8, TNK2, TCP11L1, GALNT12, CTCF, SYS1-DBNDD2, HEATR3, PPP2R1B, ZDHHC5, TRAF6, PRDM4, HSPH1, WDPCP, CLCN2, DMAP1, NDC80, ATP6V0D1,
ENTPD6, ACTR3B, CDH24, NUDT4B, RAD21L1, SEC11A, HIGD2A, SYDE2, TUBB6, ESS2, YPEL3, ACYP1, MIR4674, IRAK2, ETFB, AAK1, RIOX2, IDE, ZNF641, MICOS10, RBBP9, MIR4658, ERGIC2, TBC1D12, BACH1,
SFT2D1, CHP2, ALPK1, PAN3-AS1, USP16, MIR4434, QRSL1, ANO9, SPECC1, SLC39A10, TMED1, ARNT, SDCBP, AGBL3, WDR77, NRN1L, CCND3, ERCC6, TIRAP, CENPW, ATP6V0E1, BTBD9, PPP4R3A, HSPA14, DYNC1LI2,
CAGE1, ZGRF1, POLR1E, SOCS5, CFAP97, PROCA1, TUBBP5, GSTA4, MST1P2, LOC400548, WDR6, MBOAT2, LOC100507501, FDXR, QPCTL, DENND2B, DNAJC25-GNG10, MTIF2, TOGARAM1, LOC100507373, ZP3, WDR74, TMEM91, MPG, PLEKHA8,
COA7, DAGLB, LUC7L2, DMAC2L, FAM114A2, ELP6, ALG8, STRA13, CCNG2, EHD4, OLMALINC, RMND1, LOC647323, SPC25, MKS1, SLC37A3, PARD6B, POMP, AKR7A2, SRP54, TNKS, WDR13, SPATA33, FAM13B, SSR3,
ANKRD20A11P, MIR632, IL13RA1, RNF8, TAF10, PRDX5, DLK1, GSTO1, WAC, FAM76B, WASL, RAB14, UBR7, RAB33A, HNRNPR, NHLRC4, RABEP2, EHBP1L1, PINX1, CTSS, C9orf43, THAP12, TBCCD1, PALM, LOC388553,
CTSV, POC1B, SOCS7, TFRC, NTHL1, LACTB, IL27, NAGA, FH, PFN1, FAM76A, MIR1208, MIB2, CELF3, KHNYN, CARD8, FLJ30679, WASH2P, LARS1, PARP4, SNX21, C1GALT1C1, APOLD1, DPY19L4, H1-0,
SPDEF, ZNF566, NAA38, RPS13, EGFL7, CAPN1, PRKRA, RAB3IL1, GOPC, CHURC1, BICD2, ABCC1, TRAPPC6B, GALM, MBNL2, LOC153684, SLC12A2, KATNA1, CREG1, ACSM3, TAF13, CREM, SNCG, NOXA1, FAM8A1,
SYF2, MYEOV, MIR570, IST1, DSTN, LRIF1, MIR3922, HNRNPH1, TKFC, MUTYH, DRAM2, EVA1B, SLC16A1, RAD9B, COX4I1, SREK1, PTTG1, UQCC6, DYNLT4, RRM2, INTS10, TRAF5, IFT20, TRAPPC10, E2F5,
CPEB1, TP53RK, LONRF2, CCNA2, SCPEP1, UCK2, TSPEAR, SMIM15, KLHDC9, ST6GALNAC1, CSF1, SCN8A, MYC, GNB4, TBC1D13, UBQLN1, PABIR3, ZC3H8, CNOT12, TEPSIN, MIR146B, ZNF503, CAPN10, BHLHE41, SNORD58C,
TFAM, SPRED2, BICD1, PIP4K2B, COL6A5, PDLIM1, SPATA24, PTMS, ZNF236, DUSP1, COX8A, DSCR4, PRSS33, PEX26, EMILIN2, BCL2L13, DHX15, CELSR3, BTG3, NCOA3, MIR1827, UBAP2L, SMIM12, AP4B1, EXD1,
CLCN5, VDAC1, RHEBL1, ST6GALNAC6, CNOT8, SCAF4, FLYWCH2, SAMD4A, BUB1B, ARPC5L, GMFG, ADD3, SGK3, ERI3, MAPKAPK3, CPSF1, WEE1, MIR4263, INTS2, LIAT1, UTS2, CLASP1, PCNT, CACTIN, FBXW11,
SLC35A1, GBA1LP, FCHO2, DHRS13, MIR141, SLIRP-OT1, CPT1A, XPOT, CARM1, ZNF652, DUSP19, BAG1, AMZ2, TCTA, WDR33, ZSCAN9, SNAPC4, GPR85, LOC100288842, TUBA1C, ANAPC16, SHFL, NASP, METTL13, ZSCAN30,
JMJD7-PLA2G4B, IFT122, PDAP1, NINJ2, BCL7A, SMAGP, SAMSN1, ZNF518A, PARPBP, MMAB, PLIN3, S1PR2, P2RY11, PEX6, LSM14B, SLC44A2, TIAL1, BORCS8, HSD11B2, DEDD2, NACC1, CNIH4, PGD, CRIP1, MICU2,
TSC22D1, FDX1, NOC2L, UBE2V1, IKBIP, NVL, JADE2, DIXDC1, LPCAT3, FBXO45, AKAP1, ARMC5, STRN4, GDF1, MLLT10P1, CEP85L, XXYLT1, DDX19A, NCAPH, P2RX6, SCYL3, SELPLG, CPZ, APEX2, USPL1,
SOS1, PHC2, ZNF271P, MYH9, CGB1, PRSS8, INPP5B, CLDND2, COL15A1, NPM1, CYB561, PIAS2, THAP3, ADAMTS6, CCNC, ADH5, COMT, TEX2, TNFAIP8, PCIF1, APEX1, FAM117B, HTATIP2, QPCT, CPNE1,
SLC41A1, LOC285000, SUDS3, DEPDC1B, CD320, NIPAL3, SOWAHD, GPN3, RABGGTB, PFKP, PSMA5, LY6S-AS1, MATCAP2, TOR1AIP1, P4HA2, C3AR1, COX15, CDC20B, MON2, PREX1, ERVK13-1, CHST3, UBOX5, SETD1A, PC,
NKX3-2, PROSER2, BUB1, CLN6, SLC25A29, ATP6V1A, SLC48A1, IL11RA, ELAC2, PTPRB, IER5L, POLD4, H4C4, TLX1, GPSM2, WNT16, CD2AP, SLC4A8, CXCL3, LRP10, MTF2, IFNGR2, MYD88, NUP210L, TKT,
MIR648, ZNF484, ANKRD34A, HIBADH, PAXX, CDCA3, TSNAX-DISC1, CHPT1, SNORA11B, GSR, FADD, H2BC21, RAB20, ATG16L1, IRF9, TRAPPC14, PTS, SCAF11, APPL1, NDUFB9, RASSF8, LGALS12, PLEKHH2, DPH5, BLTP3A,
ARL3, DUSP10, GPR155, BACC1, HACD2, PRDX1, SCARNA17, GOLGA1, KANK2, KIAA1958, TRIM25, ZNF639, SMCHD1, MTFR1, CEP70, DNAJC8, KBTBD8, COX17, NMI, MINPP1, RHBDL1, MIR3615, SLC25A3, UBE2H, IVNS1ABP,
MYH7B, MIR4721, ZNF655, SRGN, STC2, HIPK2, SNORA26, PIGS, NCKAP5L, MRPS7, PPP1R12C, VRK3, RASGRP4, PUF60, STX3, MYH10, TBL2, APOE, MBIP, CCDC92, PKIG, PLPP6, HDGFL3, KIAA1143, OSBPL11,
AHCTF1, SAMD8, GTPBP3, EEF1G, CNNM3, MDP1, CFAP210, FEV, TMEM11, TMEM179B, ALG1, CCPG1, TLE6, PA2G4, CCNDBP1, MIDEAS, GPR146, ZSCAN26, PICK1, SLC43A1, AFG3L1P, DSCC1, NR2F2, MAP3K14, BMF,
CEP57L1, CEP55, POM121, CST6, ENO2, STK17B, ATPSCKMT, FBXL19, RAP2A, TRNT1, BTN3A2, GADD45B, GAPVD1, GPR3, MIR663A, NHERF1, PANK2, ZNF862, SMIM3, SSU72, COG5, KAT6B, RHOA, DNAJA2, STX16-NPEPL1,
CCND1, TK1, NYAP1, BATF2, BCLAF1, ZNF850, PIAS4, SNX15, FKBP1A-SDCBP2, PTH2, FAM135A, SPACA9, MAPKAPK5-AS1, ZFYVE26, LOC100132356, YLPM1, RALGPS2, TAF12, LATS2, COQ4, C2CD3, P2RX4, DPY30, PPWD1, ZER1,
ELP1, MED25, CELA2A, SNORD50A, ABCC10, CCDC85C, LOC148709, KRTAP10-5, ARID3B, RPRD1B, DGKE, SPINK4, RTL9, ITFG1, PLEKHO1, NMRAL1, GPR108, ZNF620, WDR20, PARP14, RNF170, MAP3K3, NIT2, FIMP1, SFXN2,
ELK3, SLC25A14, PIM1, CLK2, PCDH1, TSPYL4, IARS2, FADS3, TRIM46, NT5M, RFX7, GHITM, SPDL1, DCAF12, WWOX, EPM2AIP1, COP1, ABCD3, BCL2L12, MCCC1, LRRC45, LOC728613, NIPBL, ADISSP, XIAP,
NSMCE3, LOC113230, TADA2B, ASF1A, SMARCC2, SPOUT1, NEU1, PTPN23, RIOK1, ADGRG7, UGP2, HMGCR, ZNF485, PPP1R26, ZAP70, SLC25A32, CHD6, SLC25A28, RPS6, DFFA, BPNT2, RLN3, GFOD2, S100A10, DIPK2A,
SPATA2, YAF2, PLIN2, NFE2L2, NMNAT1, NELFB, TMTC4, MAGI3, OPA3, PPP3CA, CRTC1, TBC1D20, DEPDC4, GNB3, ANXA4, ZNF664, NSUN4, LOC643201, MIER2, FLYWCH1, RNF121, PGM3, NR2C1, VASN, DEGS1,
MRPL14, LOC100287015, VTRNA1-2, TTC27, CDK13, PITRM1, ANKRD24, ZMAT3, NEU4, BBS2, DENND4A, ZDHHC9, SLC7A6OS, THAP7-AS1, CFAP298, GNPAT, MIR155, SLC39A3, PSMD5, HSP90AB1, IQCE, RBM28, SLC13A3, SSH1, OGG1,
TRIM63, GFER, MYLK-AS1, ZNF691, ZNF30, SCARNA2, ECH1, FAM222B, CNOT2, THUMPD3, GOLPH3, WDSUB1, C22orf39, SNRPC, OR4K17, RPL4, RBM34, C12orf76, GP9, EIF4EBP2, PIEZO1, SLC35F5, RPS26, SH2B1, INTS12,
G3BP1, RAP2C, TRMT112, C3orf18, FMNL1, MICOS10-NBL1, TICAM2, TBC1D7, KHK, PKD2L2, AVP, TBX19, PSME4, FER, MNX1, MIR3687-1, TMC7, ZNF669, UBE3A, CORO1A, FUT8, CARMN, KDM4C, ERO1A, GRM4,
WDR59, ZNF74, CD55, EVL, ENOSF1, SYS1, RAB42, LTA4H, ANKRD26, LOC100506023, P3H3, ZNF296, FBL, DHX40, PIGU, KIAA0586, RAB5IF, MCFD2, HHATL, NOD1, FBXO4, ZNF782, CEP76, BRD4, RBBP4,
MELTF, TINF2, BRK1, PEX14, TBC1D2, KLF1, CFAP299, UBE2D3, ADAT1, KCNG3, MYB, PHGDH, TRAF4, PSMB7, CRKL, MFN2, LCLAT1, TIMM50, HINT2, RBIS, SLC25A44, LMLN, CCIN, CEP85, MEF2A,
GPD2, TAF4, SPAG8, C11orf91, ALKBH8, DPF1, PLAG1, SCARNA13, GTF2A2, SULT2B1, CLN3, SF3A3, APOBR, PIGO, S1PR1, PHKA1, ABL2, RBM26, PSAT1, SLC6A9, CLTB, RSRC1, MRPL15, MIR1248, POP7,
PLAAT3, TFE3, ZCCHC17, ISG15, IFT56, TWSG1, DCHS2, FNDC5, GCHFR, ANGEL1, HSPBP1, CNOT4, VILL, PSMA1, ZC3H10, CHST12, RIC8B, HNRNPUL2-BSCL2, DBNDD1, PACSIN1, MS4A3, LEMD2, LOC100289230, MSRB2, DNAAF5,
AGPAT1, TOE1, AKAP5, TSPAN12, WNT9B, ACTN3, GMCL1, TMED9, ZNF322, SMIM19, CWF19L2, MKKS, PARP2, HEATR6, SULT1A2, ESAM, CPD, DCAF7, FHIP1B, CIBAR1, RELL1, MRPL58, GOLGA8B, SPAG5, SNX29P2,
COG8, POFUT1, ITGB3BP, CLN8, PRDM10, APBB2, TERF1, ARMC7, KHDRBS1, CD83, SRSF6, YIF1A, DCP1A, DSE, PRR11, DELE1, VCP, ISCA1, HSPE1, SEMA6C, MIR1915HG, MYO9A, CYSTM1, CAMLG, KRT18,
PSAP, PRR19, REV3L, CACYBP, DERA, RPPH1, BRCC3, CCDC184, HNRNPC, MIR1204, CDIPT, DDX50, NOP10, RNF41, ETV5, CHAT, SLC66A1, WDR7, PRTFDC1, CEP192, GORASP1, SNORA31, MED28, MIR4427, FZD5,
GLIPR1, TRAPPC9, STAT6, CDC42EP1, USP36, STAM2, NEK6, NEU3, PHF23, SERPINC1, FDX2, ACSS2, ICAM4, MIA2, FBXO33, TMUB2, CLPX, CHMP5, HAGH, CHST2, RAB31, CTU1, PCMT1, MACIR, CEP89,
MIR378D2, TMEM198B, NXF1, BBS10, ZDHHC18, TIGD6, CREBBP, HMGB1, BICRA, TMEM143, TSKU, S100A1, RANBP3, COX14, GTPBP2, DGCR6L, GOLM2, GPR153, ARHGEF1, NFKBIA, MACO1, ATR, CEP19, DNAJC4, HSD17B4,
FARS2, MIR550A1, ORAI3, YWHAG, CCDC28B, HSF2BP, LCN8, H4C8, YEATS2, GLI4, FUNDC1, MAPKAP1, TMEM260, PHTF2, TRIB1, PHC3, CD63, CHMP1A, KLF11, CMAS, ZNF678, MCM8, SH3BP1, GPR21, SLC26A11,
PHLDA2, FAM199X, NOL8, UBAP1, SETD9, SNORA17A, NT5C, TRIP13, USP8, DCPS, PRPF4, LRTOMT, MIR2861, LOC440028, RILPL1, MIR550B1, IL40, ATG12, TMEM170B, LCORL, FUBP1, GMDS, MVK, TIPRL, PARP16,
TEX264, RAD51AP2, CIMIP4, MTRNR2L1, MIR4519, GOLGA5, MIR210, TFB1M, ENTPD8, NUCB2, TDP2, ECPAS, CEP72, STARD10, SFR1, TYW2, HMX3, AQP2, OTUD4, NCOA7, SNAI3, APH1B, LUZP1, SETD5, GPC5,
PTPN4, MROH8, CCDC180, NPAT, CHMP4C, HSPA4, ZNF343, DNAJB9, DNAAF2, COQ7, NKIRAS1, DDX54, GCLC, MIR330, SIAH2, LYSET, EPS15, ALDH16A1, MFAP3, HERPUD2, TMEM205, LDB1, PIK3AP1, UBIAD1, RBM33,
CTNND1, GRK6, MRPS18C, PPIL3, MDS2, QSOX1, SNORA65, TRAF3IP2-AS1, ZNHIT1, DDX42, NFAT5, PNPLA8, HIP1R, FNBP4, IL9R, RCE1, DNAJC9, PUM1, MPDU1, GLRX5, TTPAL, MLLT10, OXNAD1, MAPK3, CMC1,
PBX3, MIR135B, MSL1, MRPS9, SNORD17, H3C7, HEXIM2, XPC, HS2ST1, TAF3, MIR1286, STARD9, MEAF6, DDX39B, PTPRCAP, MRPL21, DHX38, ZNF239, TNFRSF1A, CANX, TIMELESS, MIR425, ENC1, AGGF1, CTNNAL1,
SMCO1, CENPF, VPS39, TMEM164, PYGL, FRYL, URGCP-MRPS24, DCPH1, SMTN, ATP5MG, SETD3, ATG4A, RNF43, SGPL1, TMEM43, OSBP, DAPK1, GAS2L3, MRPL16, LBX2, MTRF1L, TDRD7, GATA6, EIF4B, PACS1,
CILK1, SEPHS1, FOXO3, MZT2A, PTPN12, NRIP3, DDX41, LOC100289511, CSNK1E, GAD1, GLG1, LSM12, SEC24C, DDX31, ZBTB26, KRT3, SERTAD3, PPP1R8, SLC25A42, SENP7, PHACTR4, CAMKMT, TM7SF3, MIR942, ODF4,
MARF1, DTWD1, DMRTC2, NBAS, ZNF575, YWHAQ, TDRD3, EPPK1, HNRNPA1L2, MIR3918, DPY19L1, FAM222A, TSPAN4, LYSMD3, DBNDD2, MTCP1, ITPKC, DCLRE1C, SLTM, CBX3P2, GNPNAT1, H2BC9, LY6E, FAM219B, ICAM1,
ZMYM2, GSTM4, PIERCE1, EWSR1, PSMA6, ALKBH6, H2AC21, REXO4, KRI1, DACT3, SH3BGRL2, LAMTOR1, APOD, OPTN, CHURC1-FNTB, SERAC1, LOC400958, THRAP3, CIBAR1-DT, EPB41L4A, SRP72, TRIM56, ZNF280C, HMOX2, EFCAB7,
NEMP2, EXOC8, TRIQK, GMIP, FNDC4, INO80E, DENND1A, SMC3, PRPF40A, THG1L, SIDT2, BTBD8, RAI14, MRPL18, BCL3, ARG2, NRARP, ZZZ3, GPRC5A, ELOVL1, OIP5, REPS1, PPIL6, GINS2, SNIP1,
ENTPD3-AS1, DCTN5, KIF3A, RAD54L, MIR451B, C5orf22, MRPL38, SYNE3, GLB1L, CMTM6, CAV1, PEBP1, SNORD80, HS1BP3, CCDC138, F2R, SLC26A8, FJX1, SRSF11, CPOX, FOXD1, CMTR2, IFI6, EEF2, HSCB,
SAFB2, PTPRH, MAPK8IP3, SUSD6, ASAH2B, RAVER2, AHSA1, ST6GALNAC4, HSPD1, MIR191, ETFA, LOC389247, SAXO6, ZMPSTE24, MMRN2, MIR4492, CORO1C, CENPA, SNRNP70, MORF4L1, NINJ1, MAP1A, SELENOW, NPTXR, FXYD7,
ORC6, AK8, RSPH1, VAMP1, EIF2B4, MAP1B, SEC16A, IGHMBP2, TRIM35, METTL15, EGR1, PANK1, AIDA, NDC1, RBM12, VASP, NOTCH2NLA, MAFG-AS1, RNF130, MEX3B, MRPS11, ZNF250, NCAPD2, ARID4A, CREBL2,
LINS1, TLR6, BRPF3, FLJ42351, ANAPC10, CCNI, ETV2, STK3, LOXL4, GMNN, STX2, C20orf141, INTS6L, BIN3, BORCS8-MEF2B, OR51B5, XRCC4, NDFIP1, SLC35A5, PHOSPHO2, ZNF846, LRRCC1, AFG3L2, SGTA, RNF19A,
SOHLH2, SCCPDH, SPRY2, RNF5P1, CCDC9, SMPD1, SLC6A19, COMMD8, PFKFB4, EPOR, KIF27, C8G, ASPHD1, PARD6A, MOSPD1, MIR19B1, DRC9, RPRD2, MRPL1, CFAP77, IRF2BPL, GPR183, NCK1, HTT, PTDSS2,
MIR4449, GAB3, CPVL, SNORD74, TFF3, POLH, ISG20L2, IL6, RALY, C9orf163, LARP1, VRK2, HECTD4, ARMC6, DDHD1, TEN1-CDK3, ZEB1, KDM2A, MLST8, E2F7, CHAC2, WWP2, C16orf46, XRCC3, SIAH1,
RBM26-AS1, C17orf75, DDA1, DDN, ITPA, PARK7, ZNF564, STAT2, ZSWIM4, KCNH1, INTS5, RPA1, ZNF436-AS1, PLEKHG5, MBOAT7, FLVCR1-DT, SYP, CRACR2B, DPP7, ANP32E, ODAD4, RTTN, RNF123, INKA2, ZMYM6,
VIRMA, DKFZP434J0226, CCDC50, SAMD1, OTULIN, OSBPL3, TMEM87A, WNT11, CTNNB1, DCXR, RAB10, C19orf47, WWC2, WARS2, KIF5B, SUPT7L, AAMDC, MCPH1, PRKAR2B, GABARAPL2, SLC19A1, UQCC3, GP6, HDAC5, NUP58,
BTF3, BAGE, UBR5, RFC3, NIF3L1, RIGI, SNAR-G2, MORC3, SRC, UBE2G2, GAMT, PPARGC1B, TATDN2, KMT2E, ZNF778, CTBP1-DT, WBP4, EHD1, NDEL1, CCDC117, WWP1, MED30, ALG14, NR2F1, ETV4,
UBE2F, SSBP3, ZNF688, ZNF189, BBS9, SLC60A2, TMEM41B, LMBR1L, RPL22L1, AIMP2, MIR1538, MAP2K7, CTDSPL2, ASB3, DESI2, LPAR5, KIRREL2, MCAM, PSMC6, IGF1, CXCL8, MRS2, SLC18B1, ZNF174, ATF1,
SEC24D, GEN1, CCDC88A, ADGRF3, CCDC32, SIRT2, GON7, MRPL48, DDHD2, JPX, CTH, DHRS12, TMEM192, PPIB, KIF18A, TBC1D19, ARHGEF15, PTGER3, NNT, MSH3, USP12, PIR-FIGF, SLC4A1AP, ZC3H14, MSANTD2,
AIMP1, ARL6IP1, H2BC17, MYL6, NPTN, VPS33B, TBCC, ELP3, ZNF771, LPAL2, TPP1, USF3, DLD, CDCA7, RASA1, ADGRV1, CAPNS1, MSMO1, ZNF33A, RAB35, C7, MIR3913-2, HEXD, TOMM34, UBL4A,
NCOR2, IPMK, LYZ, DCDC1, AGBL5, SPG7, EXOSC9, RBM4B, ACER2, PSMD9, ARV1, METTL21A, TSFM, RPP25, TCN2, CELA3A, IQCH, BLOC1S2, ARL8A, EXD3, SPINDOC, DCTN4, HMGCS1, TMBIM4, NEUROG2,
CAPN15, MIR4646, DOCK4, SLC38A10, TMPO, TMCO1, CARD11, LOC441204, ACTR2, SEC22C, STK10, TRPM7, RAD54L2, ALAD, ERMP1, ACOX1, MGST2, VAPB, CBX4, IL4I1, ICE2, TCEANC, ZNF518B, HNRNPH3, TOMM40L
